Organism: Homo sapiens
Source: ChEA3, GTEx co-expression library
Content: the 300 genes whose expression follows the factor's most closely across GTEx samples

Co-expressed genes (300):
HOXB5, HOXB7, HOXB9, HOXA-AS3, NHERF4, CDX2, PRR15, LRRC19, CDX1, CDH17, LGALS4, PPP1R14D, GPA33, HSD11B2, ISX, MTMR11, HOXA6, PHGR1, ATOH1, HOXB3, IHH, HEPACAM2, EPS8L3, RXFP4, BAIAP2L2,
TSPAN8, URAD, SATB2, NXPE1, LINC02441, SATB2-AS1, NOX1, NXPE4, EPCAM, GUCY2C, CASP6, CLRN3, SLC26A2, MISP, ANKRD40CL, TSPAN1, USH1C, PIGR, CDC42EP5, AOC1, VIL1, HHLA2, KRT20, UGT2B17, TINAG,
DQX1, MYO7B, COXFA4L3, CDKN2B-AS1, PYY, NXPE2, BEST4, ZG16, CHST5, SELENBP1, ETHE1, CLCA1, CLDN3, ST6GALNAC1, B4GALNT2, TUBAL3, ENTPD8, CASP7, SLC44A4, MGAT4B, UGT2A3, FABP1, GAL3ST2, TRPM4, PLS1,
MUC2, AGR3, HTR3E, SACK1E, GPR35, LINC02313, EPHB2, CLDN7, SLC67A1-AS, ANKS4B, UGT1A10, AMN, CA7, MUC13, MARVELD3, HOXB-AS3, BCL2L15, LRRC31, KRT8, LINC01843, PAX4, TPSG1, MVP, BTNL3, CAPN5,
TDP2, CEACAM7, ANKDD1B, SMIM31, FXYD3, MYO1A, CALML4, FOXH1, PAX2, ACSL5, SLC26A3, MOGAT3, TMEM54, RETNLB, ERN2, PAQR5, B3GALT5, HEPH, ADTRP, CES3, TMEM72, SLC51B, DSG2, ST14, CDHR5,
PLA2G10, LGALS3, SLC35A3, LINC02000, WNK4, PDE9A, FZD5, HOXA3, PRELID2, MS4A12, OTOP2, MUC12, GCNT3, MIER3, TRABD2A, PIGZ, LINC01637, BEST2, R3HDML, PTPRH, HNF4A, REP15, GLOD5, LRRC75A, ATP8B1,
PRORY, HOXB8, DDC, POLR2H, TJP3, GUCA2A, FRYL, LINC02023, PRKAB1, LLGL2, ENTPD5, TRIM31, EFNA2, TMEM236, SCIN, BPNT1, FUCA1, LEFTY1, SLC23A3, OMP, ATP10B, TMIGD1, LINC01159, CES2, CPT1A,
SLC39A4, DGAT1, TMEM253, NPY4R, CD2AP, PRR5L, TBX10, HNF4G, LINC01842, CEACAM5, SMIM22, TMEM45B, HOXB4, SLC25A24, ABO, SH2D7, GALNT12, TMEM139, TMEM37, HSD17B11, GBP3, RBMY2EP, MIR3131, LINC00974, ADAMDEC1,
TNFRSF11A, SEMA4G, PLEKHG6, SQOR, SULT1B1, ENPP3, B3GNT6, GUCA2B, PARP4, TRIM15, ARHGEF16, MUC4, GNA11, KCNJ1, SLC9A2, TRPM5, SLC9A3, VILL, TST, LINC01687, CEACAM1, TMEM171, PLCB3, TEP1, LINC02405,
CGN, CANT1, SGK2, SLC67A1, SIAE, VSIG10, VDR, NANS, BMP3, MUC3A, CCDC68, CD164, HOXA2, CDH16, AKR1C3, SLC35D2, TGOLN2, CHP2, TRPM6, LINC01648, HDAC1, CA1, HOXA5, HOXA9, ZZEF1,
FAM120A, HECTD3, CCDC14, GPR15LG, PHLPP2, TMC4, LINC00114, MYB, HOXD8, UGDH, TMEM87B, GLP2R, MAOA, PRR15L, HOXD3, MOGAT2, HOXB2, CLDN15, ACSS2, ANXA13, ATP2C2, SUCLG2, C3orf85, KLK15, ZDHHC7,
JCHAIN, SLC25A5, TOX3, AHCYL2, SLC26A6, TMEM106C, PLEKHJ1, EPHA10, SLC35B3, MEP1A, ANO9, TRIM31-AS1, SLC44A3, ENGASE, PAPPA2, GSDMB, FABP2, B3GNT7, LINC01752, ABCC3, TMEM44, FXYD2, TMEM238L, CTSA, PDE8A

Transcription factor: HOXB6 (homeobox B6)
